# Autosomal recessive ataxia due to PEX16 deficiency

Organism: Homo sapiens
Source: Orphanet rare diseases and associated genes

A rare genetic, peroxisomal disease characterized by chilhood onset progressive spastic paraparesis and ataxia due to PEX 16 deficieny. Additional clinical features include demyelinating and peripheral neuropathies, progressive unsteady gait and limb tremor, dystonia, marked lower limb spasticity, upper limb ataxia, involuntary facial movements, speech disturbance (including cerebellar dysarthria) and cataract. All patients need wheelchair in different periods of their lives depending on the severity of their condition. Cognitive functions are mostly preserved (slow deterioration over time were observed in few cases).

Associated genes (1):
- PEX16 (peroxisomal biogenesis factor 16): disease-causing germline mutation(s), PMID:26644994

Identifier: ORPHA:642954
Parent terms: is a Peroxisomal disease; is a Neurometabolic disease; is a Autosomal recessive metabolic cerebellar ataxia
